# ZBTB49 (zinc finger and BTB domain containing 49)

Organism: Homo sapiens
Source: ChEA3 tissue library, retina
Content: genes co-expressed with the factor in samples of this tissue

Co-expressed genes (300):
AACSP1, FAM27E3, IRAK1BP1, MDS2, ABCG5, MINAR2, APIP, RAD9B, RP11-507M3.1, GABRA2, SNX29P2, ALG1L2, GALNTL6, FAM110D, SSUH2, ASB14, LRRC10, BTBD7P1, GEMIN6, COQ6, IL12B, KB-1980E6.2, CCDC27, UGT1A7, FAM227B,
OVCH1, MIXL1, RP11-177B4.1, AP000866.1, PATL2, ZNF345, CIBAR1P2, CYP3A43, SPATA31G1, SPMIP5, TRIM66, RP11-147I3.1, TRPV6, PTCHD1, NYAP2, LRRC25, ENPP6, AC131263.1, RP11-797H7.1, KLB, UBTFL11, RAD52, VENTXP4, SCB-64M4.1, PMCHL1,
ZNF346, ACSM3, ATP6AP1L, AC093826.1, A1CF, ITIH4, DNAAF6, GS1-124K5.2, OTUD6A, RP4-673D20.3, RP5-994D16.11, PARP11, FAM221B, SPIB, RP11-362F19.2, LY6G5C, RP11-34P1.1, NLRP12, NUDT6, MMAA, FBXW12, ZNF440, CFAP97D1, RP11-12A20.6, MGAT4EP,
SLIRP-OT1, TERB1, SLC7A9, C8orf74, PBLD, TSBP1, MCPH1, ZKSCAN5, LILRB5, ERP27, UBE2L5, BP-2189O9.2, RP11-365F18.3, SLC2A9, MTND4P30, FAM86B1, ANKRD45, RP11-43F13.1, PBOV1, G6PC1, HRH4, AKR1B10P2, FOLH1, RP11-114G11.3, SLC5A12,
DMBT1L1, RP11-403F21.4, DPY19L1P2, RP11-15B24.5, SFT2D3, DRC7, RP11-1109M24.14, RP11-241F15.3, ELOCP33, TMPRSS15, CRIPTO3, AC110926.4, RP11-382D8.3, CCL16, GTF2IP7, RP11-548K12.2, RP11-358L22.2, TCAM1P, ADAM20P1, TRPC6P1, POTEI, RGSL1, SSX1, TMEM52B, PTPN7,
PRSS40A, SLC36A3, HNRNPA3P11, SLC5A1, AP003068.18, CNPY1, SLC15A1, RP11-570L14.1, MRPS17P1, ITPRID1, USP29, CRTAM, BEND2, AC140725.7, MTCO1P9, OR7E115P, KCNE1, ZNF501, DMC1, IGHVII-20-3, RNF222, RP11-463C8.5, RP11-15J23.1, GPR156, CTD-2026D20.3,
MTND2P24, OR7E59P, RAB6C-AS1, LRRC69, LECT2, MTND3P2, ADAM18, ANP32D, LDHBP1, TERB2, HSD3B1, NCF1, RP1-223H12.5, KLF17, XAGE5, HNRNPA1P73, AC115115.4, MTND4P26, OR10H3, MTCO1P42, MTND5P7, AC016909.2, EXD1, MTND3P3, SLC36A2,
SPACA7, TRIM72, RP11-583F2.1, ADRA1A, ADAM2, GCM1, SPATA31A7, AXDND1, DNAJB7, MTND1P11, RP11-30P21.2, NFAM1, TRIM26BP, RP1-130L23.1, MAP2K4P1, FPGT-TNNI3K, LINC03042, ADIPOQ, CSTL1, SIGLEC11, RPS2P45, NBPF6, ANKRD20A4P, AKAP4, RP11-629F19.1,
ERN2, FBXO40, RAET1E, LPO, GOLGA6A, RP11-726G23.12, SCUBE2, IGSF22, RP1-27O5.3, RP11-77H9.1, MTND2P21, TNFSF14, OR51I2, EIF4A2P2, OR10G3, RSPH10B2, TSGA13, AKAP3, AC107081.1, GRIP2, OR4C7P, SPMIP2, MTCYBP11, RAD51AP1P1, MTCO3P5,
CIROZ, PDZD9, GYPB, ANTXRL, HLA-DRB6, RP1-190J20.2, CCDC162P, CXorf51B, AC004381.8, DDX3P3, GALNTL5, SLC6A19, RP11-613H2.1, CLEC1B, EXOC3L2, CCDC63, AC073657.1, PYHIN5P, GFRAL, MTCYBP3, OR52A1, CCNYL2, KRTAP21-4P, RP5-859M6.1, GOLGA2P9,
MAGEB10, ABC14-864958H18.2, RPL21P135, CAGE1, TRBV7-3, GLYATL2, FOXI2, RP11-119H12.3, ZNF479, C6orf163, GAGE1, RP11-777B9.1, RP11-60C6.3, RP11-461G12.2, POLHP1, RP3-499B10.3, UGT3A1, MFAP3, MTCO2P17, CD300LD, RPL34P3, RP5-828K20.1, PON3, OR52W1, RP11-666A1.7,
IL5RA, RP11-2I17.1, DEFB129, AL133244.1, CASP1P2, GGT3P, C1orf146, OR4K8P, RP11-1016B18.1, RP11-54P19.1, NPHP1, OR4A2P, AGMO, SPATA31C1, HMGB1P32, LRRD1, RP11-787P24.4, RP1-92C4.1, RP11-760D2.13, CASP5, OR2M7, GRAP2, OR1F12P, NEPNP, AC015922.5
